Transcription factor: FOXN1 (forkhead box N1)
Species: Homo sapiens
Database: ChEA3 tissue library, colon
Content: genes co-expressed with the factor in samples of this tissue

Co-expressed genes (300):
AC116050.1, CRCT1, CPXCR1, AJ239321.3, RP11-169D4.4, KRT38, CNN2P6, BNIP3P3, SPATA8, RP13-324D24.1, PRSS36, LY6G6D, HMGN2P26, ZNF861P, RLBP1, DUX4L20, DUX4L22, DUX4L23, DUX4L24, TH, DAMA-236L13.19, TGFBI, HOXB3, ACTG1P13, IL20RA,
SPRR2D, AP000647.3, SLC1A7, RBCK1, ALPG, TRIB3, MRPS36P2, TGM3, AKAP8P1, CCDC187, RP11-357E16.1, FXYD4, STT3B, FOXQ1, LA16C-13E4.3, NAA30, RP11-310H4.6, RP4-733B9.1, CAPRIN2, HOXB9, TAS2R38, SINHCAF, KRT3, CTD-3199J23.6, UPK2,
AJUBA, MTCO1P28, ALPP, IGFL1P1, AXIN2, CR392000.1, BUB1P1, RP11-49I11.2, OR7A1P, KRT16, BAMBI, GRHL3, CBY2, AC011431.1, VN1R83P, SERPINI1, TSPEAR, HOXB8, RP11-723O4.6, OXR1, AC098826.5, RPL38P4, ADAM20P3, SLC1A5, SOHLH2,
AC000095.9, SLC2A3, GPRC5A, HMGN1P9, LRP8, AC105399.2, VN1R48P, P2RX6P, KRT85, WFDC10B, LA16C-349E11.1, TANC1, ZNRF3, NEBL, RP11-496I2.5, HEPHL1, RP4-816N1.8, STYXL2, GID8, IQCF6, GOLT1B, RP11-603B13.1, GNAT3, EGFR, CTBP2P7,
PECR, GTF2IP9, PRB2, GTF2IP5, KRT80, PRSS41, PCMTD2, EEF2, NOTUM, EPHA1, CYCSP6, SPINT4, DGCR5, MYL3, AC079753.5, MSX2, GPR15, YAP1, MT4, CD36, ENDOD1, KCNA10, FAM169A, RP11-515E23.1, NKAIN2,
LY6G6E, KLK7, LEMD1, DDX50, SMAD7, RPS24, C15orf62, STOX1, PHF2P2, GPT2, EDAR, MINDY2, FAM217B, AC007326.9, ADIPOR2, TYSND1, PCCA, IGFL2, KAZALD1, LYRM1, IFNA1, PPP2R5C, EEF1G, TMIE, ENC1,
RPL12, AP1B1P2, PTPRU, UFL1, TXNRD3, KCNB2, RP11-566K11.2, SLC44A5, GLCE, OR2AE1, HOXB7, RPS25, SLC7A6, SERPINA12, GTF2I, LSM11, PPA1, RORA, MTND3P10, RPS4X, ADCK2, SND1, RNF187, DEK, RP11-1378G18.1,
OOEP, CEP57, NKX2-5, RP11-19P22.10, RP11-342M1.7, RPL4, SSX4, SSX4B, KRT81, NAPG, GPER1, MAGEB17, H2BC12L, ZSCAN29, XPOT, UXS1, CTDSPL, FKBP9P1, SMCO2, TCP11X2, GTF2IRD1, RP11-565H13.3, PTPRO, DCUN1D3, IPO7,
CCDC120, RP11-659P15.2, TCAF1, SPTBN2, KCNJ11, C6orf15, BMP4, DCTN4, AL589743.1, SMIM3, FZD7, PERP, GLS2, NDP, VARS2, FAM86LP, RP11-683L23.6, BRD7, NBEAP3, PSMC6, KRTAP12-1, TMEM80, CYTH3, RSL24D1, SCARB2,
ANKRD24, WDR72, RPS18, RP11-277B15.1, ELF5, IGBP1, RP11-569G9.7, MIMS3P, HSF2BP, GAGE12F, GAGE12G, H2BC27P, RAPSN, TNS3, ZNF74, RP4-614C10.1, FTH1, EIF2A, TOMM20P4, ZC3H11B, ANKIB1, RPLP0, FGFRL1, XPOTP1, TFAM,
MBOAT2, DUXAP9, ZNF770, TUBB8B, AD000091.3, RPS3, ZNF783, KLHDC7A, CH17-13I23.2, DNM1L, AIF1L, NT5DC4, TMEM43, H2BP1, TPD52L1, CTC-518B2.8, S100A5, SPAST, SNTB1, RP11-667F9.1, AL590762.10, PRSS45P, KRTAP4-6, RPS17, H1-2,
IMPDH2, ZNF581, TMA16P1, DDX27, EXOC5, DNAH3, IFNA13, H2AC11, VWA2, SERPINB5, GAPDH, PDGFA, SKAP1, CRISPLD2, RP11-60C6.5, H3-4, H2AC12, M6PR, ENTREP2, PCYOX1, CA15P1, ALG1L6P, RFPL4B, STK32A, TGM6
